Organism: Homo sapiens
Source: Harmonizome dataset ChEA Transcription Factor Binding Site Profiles
Set type: transcription factor binding site profile
Association: gene-transcription factor binding site profile associations from low-throughput or high-throughput transcription factor functional studies
Measurement: association by data aggregation

Genes (261):
LSM5, PLK1, DLGAP5, SMAD6, DYNLL2, KPNA2, KIF20A, CALM2, TGIF1, ANP32E, UBE2C, ELMO1, CCNB2, CEP192, HJURP, CCNG2, NUF2, GBA1, WDPCP, SUN2, PIM3, CDK19, HYLS1, RAP2A, UBXN11,
TMBIM6, HNRNPA2B1, BTN2A1, CNIH4, KIF2C, ZBTB5, RRM2, LGALS1, SVIL, NCAPD2, WARS2, PKD1, PTPRJ, DZIP3, CPPED1, CFAP46, JPT1, SNORA50C, KPNB1, ARHGAP24, GPSM2, BRIP1, SPTB, SNHG10, KNSTRN,
MTMR14, SCLT1, DEPDC1B, DHRS7B, TMEM129, AIMP2, GTSE1-DT, ZNF165, SNX5, MIR130A, MIS18BP1, OSER1, H2AC11, ARF6, USP13, CENPF, PRC1, NFYB, PIM1, LMNB1, RND1, MIR1260B, SMAD3, FAM111A, SACK1D,
KIF14, LOC727896, PIF1, FBXO5, TAF5, ZMYND8, COX8A, TATDN1, MIR301B, HP1BP3, SEMA4B, IER5L, STK17A, PARPBP, CFAP161, RBBP5, SFPQ, STK17B, KIF20B, KIF24, PTGR3, NLGN1, RNFT2, CKAP5, RFWD3,
RCCD1, WBP1, ENC1, CDK1, H1-10, GTF3C5, QSER1, MZT1, ARL4A, FAM53C, TOP2A, NSUN5P2, ZNF507, TUBB2A, UBALD2, ZNF542P, CENPA, ATF7IP, UCP2, ODF2, IP6K2, POLG, BAALC, STK11, HMGB2,
MAFK, DNAJB14, PIMREG, PHF19, USP19, PTMS, UBE2S, CDKN3, ASPH, LBR, GAS2L3, SETD6, MTCL2, ASPM, FZR1, PGP, CCNA2, MXD3, PPP1R10, LGALS3, REEP4, RNF26, ZNF785, PAK4, IRX2-DT,
EIF2AK3, CDC20, HSPA13, AURKA, TSPYL2, PPM1B, DTYMK, CACUL1, ECT2, KIF23, NCAPH, FKBP2, CHEK2, TIPE1, TNK2, WEE1, NEK2, TRIM59, MIR3610, PLA2G15, NUCKS1, CCDC85C, MIDEAS, NAV2, KIF18B,
KIF11, KIF18A, PCNT, TAF8, SPC25, ARHGAP11B, CIT, ATAD2, PXDNL, H2AX, EIF3B, CNOT1, NUP98, SRSF5, PDK2, ARL6IP1, MEDAG, SF3B3, CKAP2, MKI67, LMNB2, DYNLL1, INCENP, APOLD1, FBXL20,
TXNIP, SPAG5, CDCA2, ESPL1, TMPO, KIFC1, MAD2L1BP, AURKB, FAM110A, H2AZ1, CKAP2L, ZNF529, RHOQ, NEURL1B, NUSAP1, SGO1, DCLRE1C, CCP110, AP1G1, SS18, SNIP1, CDCA8, CDKN2D, MED27, PTTG1,
MIR198, KBTBD2, KRAS, RACGAP1, EMC9, FLRT2, SNTB1, TTF2, LOC401177, RAB8A, METTL13, TTK, CEP55, HMMR, CDC25B, METTL15, TPX2, TUBA1C, TROAP, KDM4A, GRK6, PI4K2A, TUBB4B, DEPDC1, CCNB1,
SKA2, GNA12, CCNF, KLHDC4, TACO1, COL22A1, MAFB, ZNF19, ARHGAP11A, ASXL1, FNBP4

Set: FOXM1-23109430-U2OS-HUMAN
Study: PMID:23109430
